preaxial polydactyly type IV
Caenorhabditis elegans, Alliance of Genome Resources disease annotations

A polydactyly that has material basis in heterozygous mutation in the GLI3 gene on chromosome 7p14.

Identifier: DOID:0060985
Synonyms: CP1; crossed polydactyly type 1; crossed polydactyly type I; POLYSYNDACTYLY 4; PPD4; preaxial polydactyly 4
Parent terms: is a autosomal dominant disease; is a Preaxial Polydactyly
Evidence codes: IEA electronic annotation

Associated genes (2):
- tra-1 (Sex-determining transformer protein 1): implicated via orthology, IEA based on GLI3 (Hsa)
- ztf-14 (C2H2-type domain-containing protein): implicated via orthology, IEA based on GLI3 (Hsa)
